Curated Gene Ontology annotations of one organism
Evidence codes: IDA direct assay

alkaloid metabolic process (biological process, GO:0009820)
- sno1 (Senecionine N-oxygenase): involved in, IDA PMID:9182998

protein homotetramerization (biological process, GO:0051289)
- sno1: involved in, IDA PMID:9182998

flavin adenine dinucleotide binding (molecular function, GO:0050660)
- sno1: enables, IDA PMID:9182998

senecionine N-oxygenase activity (molecular function, GO:0033784)
- sno1: enables, IDA PMID:9182998

Organism: Tyria jacobaeae
